TYSND1 (Homo sapiens): relations recorded in MSigDB transcription factor motif sets

TYSND1 has its expression controlled by ETV4; JUN; MAF; MYB.